GO Molecular Function Annotations 2023
Organism: Homo sapiens
Source: Harmonizome
curated annotations of genes with molecular functions

## diphthine synthase activity
Catalysis of the reaction: S-adenosyl-L-methionine + 2-(3-carboxy-3-aminopropyl)-L-histidine = S-adenosyl-L-homocysteine + 2-(3-carboxy-3-(methylammonio)propyl)-L-histidine. (Gene Ontology, GO_0004164)
Genes: DPH5

## cyanocobalamin reductase (cyanide-eliminating) activity
Genes: MMACHC

## diamine N-acetyltransferase activity
Catalysis of the reaction: acetyl-CoA + an alkane-alpha,omega-diamine = CoA + an N-acetyldiamine. (Gene Ontology, GO_0004145)
Genes: SAT1, SLC38A2

## ribosylnicotinamide kinase activity
Catalysis of the reaction: N-ribosylnicotinamide + ATP = ADP + 2 H(+) + nicotinamide mononucleotide. (Gene Ontology, GO_0050262)
Genes: NMRK1, NMRK2, UPRT

## heparan sulfate 2-O-sulfotransferase activity
Genes: HS2ST1

## pancreatic polypeptide receptor activity
Combining with pancreatic polypeptide PP to initiate a change in cell activity. (Gene Ontology, GO_0001602)
Genes: NPY4R2, NPY4R, NPY5R

## Toll-like receptor 2 binding
Interacting selectively and non-covalently with a Toll-like 2 protein, a pattern recognition receptor that binds microbial pattern motifs to initiate an innate immune response. (Gene Ontology, GO_0035663)
Genes: TIRAP, TLR1, TLR10, TLR6

## smoothened binding
Interacting selectively and non-covalently with the smoothened (smo) protein, which interacts with patched to transmit hedgehog signals. (Gene Ontology, GO_0005119)
Genes: BBS1, PTCH1, PTCH2

## procollagen-proline 4-dioxygenase activity
Catalysis of the reaction: procollagen L-proline + 2-oxoglutarate + O2 = procollagen trans-4-hydroxy-L-proline + succinate + CO2. (Gene Ontology, GO_0004656)
Genes: P4HA1, P4HA2, P4HA3, P4HB, P4HTM

## procollagen-lysine 5-dioxygenase activity
Catalysis of the reaction: procollagen L-lysine + 2-oxoglutarate + O2 = procollagen 5-hydroxy-L-lysine + succinate + CO2. (Gene Ontology, GO_0008475)
Genes: PLOD1, PLOD2, PLOD3

## dihydrofolate reductase activity
Catalysis of the reaction: 5,6,7,8-tetrahydrofolate + NADP+ = 7,8-dihydrofolate + NADPH + H+. (Gene Ontology, GO_0004146)
Genes: DHFR, DHFR2

## tetrahydrofolylpolyglutamate synthase activity
Catalysis of the reaction: ATP + tetrahydrofolyl-(Glu)(n) + L-glutamate = ADP + phosphate + tetrahydrofolyl-(Glu)(n+1). (Gene Ontology, GO_0004326)
Genes: FPGS

## polyamine oxidase activity
Catalysis of the oxidative degradation or interconversion of polyamines. (Gene Ontology, GO_0046592)
Genes: IL4I1, PAOX, SMOX

## alpha-1,6-mannosylglycoprotein 2-beta-N-acetylglucosaminyltransferase activity
Catalysis of the reaction: UDP-N-acetyl-D-glucosamine + alpha-D-mannosyl-1,6-(N-acetyl-beta-D-glucosaminyl-1,2-alpha-D-mannosyl-1,3)-beta-D-mannosyl-R = UDP + N-acetyl-beta-D-glucosaminyl-1,2-alpha-D-mannosyl-1,6-(N-acetyl-beta-D-glucosaminyl-1,2-alpha-D-mannosyl-1,3)-beta-D-mannosyl-R. (Gene Ontology, GO_0008455)
Genes: MGAT2

## GPI-anchor transamidase activity
Catalysis of the formation of the linkage between a protein and a glycosylphosphatidylinositol anchor. The reaction probably occurs by subjecting a peptide bond to nucleophilic attack by the amino group of ethanolamine-GPI, transferring the protein from a signal peptide to the GPI anchor. (Gene Ontology, GO_0003923)
Genes: GPAA1, PIGK

## carnosine N-methyltransferase activity
Genes: CARNMT1

## chloramphenicol O-acetyltransferase activity
Genes: IFNB1

## leukotriene-A4 hydrolase activity
Catalysis of the reaction: H(2)O + leukotriene A(4) = leukotriene B(4). (Gene Ontology, GO_0004463)
Genes: LTA4H

## nitric-oxide synthase inhibitor activity
Interacts with, and stops, prevents or reduces the activity of nitric oxide synthase. (Gene Ontology, GO_0036487)
Genes: ATP2B4

## alpha-1,3-mannosyltransferase activity
Catalysis of the transfer of a mannose residue to an oligosaccharide, forming an alpha-(1->3) linkage. (Gene Ontology, GO_0000033)
Genes: ALG3, ALG8, PDCD6

## beta3-adrenergic receptor activity
Combining with epinephrine or norepinephrine to initiate a change in cell activity via activation of a G protein, with pharmacological characteristics of beta3-adrenergic receptors. (Gene Ontology, GO_0015052)
Genes: ADRB3

## 3-demethoxyubiquinol 3-hydroxylase activity
Genes: COQ7

## MutSbeta complex binding
Interacting selectively and non-covalently with the mismatch repair complex MutSbeta. (Gene Ontology, GO_0032408)
Genes: MCM8, MCM9, MUTYH

## protein phosphatase 2B binding
Interacting selectively and non-covalently with the enzyme protein phosphatase 2B. (Gene Ontology, GO_0030346)
Genes: AKAP5, ATP2B4, MYOZ2, PPP3CB, SLC9A1, SOD1

## proline:proton symporter activity
Genes: SLC36A1, SLC36A2

## neurotrophin TRKB receptor binding
Interacting selectively and non-covalently with the neurotrophin TRKB receptor. (Gene Ontology, GO_0005169)
Genes: EFNA5

## 8-oxo-7,8-dihydroguanosine triphosphate pyrophosphatase activity
Catalysis of the reaction: 8-oxo-7,8-dihydroguanosine triphosphate = 8-oxo-7,8-dihydroguanosine phosphate + diphosphate. 8-oxo-7,8-dihydroguanosine triphosphate (8-oxo-GTP) is the oxidised form of the free guanine nucleotide and can act as a potent mutagenic substrate for transcription. (Gene Ontology, GO_0008413)
Genes: NUDT1, NUDT15

## narrow pore channel activity
Enables the transport of a solute across a membrane via a narrow pore channel that may be gated or ungated. (Gene Ontology, GO_0022842)
Genes: NALCN, PANX1, RHAG

## delta24-sterol reductase activity
Catalysis of the reaction: NADP+ + 5-alpha-cholest-7-en-3-beta-ol = NADPH + H+ + 5-alpha-cholesta-7,24-dien-3-beta-ol. (Gene Ontology, GO_0050614)
Genes: DHCR24

## methylthiotransferase activity
Catalysis of the addition of a methylthioether group (-SCH3) to a nucleic acid or protein acceptor. (Gene Ontology, GO_0035596)
Genes: CDK5RAP1, CDKAL1

